Organism: Homo sapiens
Source: Harmonizome dataset COSMIC Cell Line Gene Mutation Profiles
Set type: cell line
Association: gene-cell line associations by mutation of gene in cell line
Measurement: gene mutation by data aggregation

Genes (1215):
ABCA1, ABCA13, ABCA5, ABCA9, ABCB5, ABCC12, ABHD12B, ABI3BP, ABLIM1, ACACA, ACACB, ACADVL, ACBD7, ACE, ACKR3, ACRV1, ACSL6, ADAM11, ADAM15, ADAM17, ADAM18, ADAM2, ADAM21, ADAM7, ADAMTS13,
ADAMTS20, ADAMTSL2, ADAMTSL4, ADCY4, ADCY8, ADGB, ADGRA3, ADGRE5, ADGRF4, ADGRL3, ADGRV1, ADNP2, ADPRHL1, AEBP2, AFTPH, AGBL3, AGTPBP1, AHCYL1, AHNAK2, AIPL1, AK5, AKAP12, ALCAM, ALDH6A1, ALK,
ALMS1, AMER3, AMOTL1, AMY2B, ANK1, ANK2, ANKEF1, ANKRD17, ANKRD20A4P, ANKRD30B, ANKS1B, ANO10, ANO2, ANO3, ANXA10, AOAH, AOC3, AP1G1, AP3D1, AP3M1, AP4E1, APCDD1L, APH1B, APOB, AQP7,
ARAP2, ARAP3, ARHGAP15, ARHGAP24, ARHGAP40, ARHGEF38, ARID1B, ARID2, ARID5B, ARL16, ARRDC5, ASH1L, ASIC5, ASNS, ASTN2, ASXL1, ATF7IP, ATM, ATP10A, ATP10B, ATP11B, ATP12A, ATP1A4, ATP1B3, ATP2B2,
ATP6V1C1, ATP6V1C2, ATP8A2, ATP8B4, ATXN2L, AVPR1A, AXIN2, BARD1, BCR, BDKRB1, BDKRB2, BICD2, BIN1, BLTP2, BMI1, BMP10, BMPR1B, BNC1, BNIP1, BOD1L1, BPNT1, BPTF, BRIP1, BST1, BTAF1,
BTK, BTRC, C1QTNF9, C1R, C6, CA3, CABS1, CACNA1B, CACNA1G, CACNB2, CALB1, CALCA, CALCRL, CAMSAP1, CAND1, CAPN12, CAPN3, CASR, CATSPERB, CATSPERT, CBR1, CCBE1, CCDC14, CCDC141, CCDC43,
CCDC62, CCDC88A, CCDC93, CCL4L1, CCNE1, CCZ1, CD1A, CD69, CDC14A, CDC6, CDCP1, CDH10, CDH12, CDH23, CDH6, CDH7, CDH8, CDHR2, CDK10, CENPE, CEP152, CEP72, CEP97, CER1, CFAP44,
CHD6, CHIA, CHIT1, CHODL, CHRNG, CHST6, CIAO1, CIC, CIPC, CKAP2L, CLPB, CMIP, CNGA3, CNGB3, CNOT1, CNTN1, CNTNAP4, COG6, COL12A1, COL17A1, COL1A2, COL21A1, COL23A1, COL24A1, COL28A1,
COL3A1, COL4A6, COL6A3, COL8A1, COLEC12, COPE, CORO7, CPNE8, CPS1, CPXM2, CRACD, CRB1, CRKL, CRP, CRYBG2, CRYGA, CSE1L, CSF1R, CSMD1, CSMD3, CSN2, CST9L, CSTF1, CSTL1, CTDP1,
CTDSP1, CTNND1, CTSL3P, CWF19L2, CWH43, CXXC4, CYP11B2, CYP1A1, CYP4V2, CYP7B1, CYSLTR2, CYYR1, DACH1, DARS2, DBH, DBI, DCAF12, DCAF8L1, DCHS2, DCLRE1C, DCSTAMP, DDR2, DDX21, DDX31, DDX6,
DEFB116, DEFB125, DENND1A, DHRS2, DHRS7C, DHX40, DICER1, DIDO1, DISP3, DLGAP2, DNAH10, DNAH8, DNAH9, DNER, DNMT3A, DNMT3B, DOT1L, DPF3, DPP6, DPYSL3, DRC8, DSC3, DSCAM, DST, DTX2,
DUOX1, DUSP3, DUSP6, DYNC1H1, DYNC2I1, DYRK1B, EAPP, EBF1, ECE1, ECE2, ECPAS, EDA2R, EDIL3, EEF1A1, EEFSEC, EFCC1, EFHB, EFNA1, EFNA3, EFNA5, EFR3B, EFTUD2, EGR1, EGR4, EHBP1,
EHMT1, EIF2AK1, EIF4G1, EIF5, ELFN1, EMC8, EML5, EML6, ENOX1, ENPP6, ENTREP2, EP400, EPHX2, EPPK1, EPS15L1, EPX, ERCC2, ESYT3, ETAA1, EYA4, EYS, FAHD1, FAIM2, FAM120A, FAM135A,
FAM135B, FAM184B, FAM91A1, FAM9B, FANCI, FARSB, FAT1, FAT2, FAT4, FBN1, FBXO38, FBXO8, FCAR, FCER1A, FCGBP, FCHO2, FCRL5, FCRLB, FER1L6, FGF5, FGFR2, FHL5, FKBP1C, FKBP9, FLAD1,
FLCN, FLG, FLG2, FLRT2, FLT3, FLVCR2, FMO3, FN1, FOS, FOXD4, FOXRED2, FPR2, FRAS1, FREM3, FRMD7, FUT8, GABRA1, GABRA5, GABRG2, GABRR1, GADL1, GAL3ST2, GALNT12, GALNT17, GAS2,
GAS2L3, GATB, GCG, GDF6, GEMIN4, GGT5, GGT6, GH1, GHR, GIMAP8, GLRA4, GMPS, GOLGA3, GOLGA8G, GPATCH4, GPC3, GPC5, GPIHBP1, GPR174, GRB10, GRIA1, GRID2, GRIK4, GRIP2, GRIPAP1,
GRK7, GSTA2, GSTM5, GTF3C5, GTPBP10, GTSE1, GUCY2F, GYS2, HACD2, HAUS2, HCN1, HDAC9, HDGF, HEPACAM, HEPH, HERC6, HHATL, HIVEP1, HIVEP2, HLA-A, HLA-DQA1, HMCN1, HMMR, HOXA2, HOXA6,
HP1BP3, HR, HRNR, HS3ST6, HSD17B13, HSPA2, HSPA6, HTR1E, HTR3D, HTR3E, HUWE1, HYDIN, IDH3A, IFITM3, IFRD1, IGSF1, IGSF11, IGSF21, IK, IL17RE, IL18R1, IL1R2, ILDR2, IMPG1, INHBE,
INMT, INPP4B, INPP5D, INTS1, IPO8, IRF2, IRS1, ITGA4, ITGAD, ITGAM, ITIH2, ITPA, ITPKA, ITPRID1, ITSN1, JAG1, JAKMIP1, JAKMIP2, KALRN, KANK4, KAT6B, KATNIP, KCNA1, KCNC4, KCNH2,
KCNH5, KCNH7, KCNH8, KCNK17, KCNMB1, KCNN2, KCNQ1, KCNS1, KCNV1, KDM4B, KDM4C, KEAP1, KIAA1217, KIAA1549, KIAA1671, KIAA1958, KIF21B, KIF23, KIF3A, KIF5C, KIF6, KIFAP3, KL, KLHL13, KLHL14,
KLHL15, KLK7, KLRC3, KLRD1, KMT2D, KNDC1, KPRP, KRAS, KRT1, KRT6A, KRT8, KRT84, KRTAP10-10, KRTAP13-4, KRTAP2-4, KSR1, LACRT, LAMA1, LAMB1, LAMB4, LANCL1, LARS1, LCE1C, LCE1D, LCP2,
LEFTY2, LGALS1, LGI2, LHX8, LIG1, LILRB2, LILRB4, LIMCH1, LMBRD1, LNPEP, LONRF2, LOXHD1, LRFN2, LRIT3, LRP11, LRP1B, LRP2, LRRC15, LRRC28, LRRC37B, LRRC43, LRRC4C, LRRC66, LRRC69, LRRC7,
LRRTM3, LRRTM4, LTN1, LYPD6, LYZ, LZTR1, LZTS3, MAGEB10, MAGEB16, MAGEB3, MAGEC1, MAGEC2, MAGEE2, MAGOHB, MAN2A1, MAPK6, MAPKBP1, MARK1, MATN3, MAVS, MC2R, MCC, MCF2L2, MCM4, MCTP1,
MDC1, MDGA2, MDN1, MED12L, MED22, MEIS2, MELK, METTL15, METTL22, METTL25B, METTL5, MGAM, MGAT1, MGAT2, MIA2, MICU3, MLIP, MLPH, MMP1, MMRN2, MORN1, MORN2, MOV10L1, MPPED2, MPRIP,
MRGPRD, MRGPRF, MROH2B, MROH7, MRPL28, MSH3, MSH4, MSRB1, MSX1, MT4, MTA1, MTCL1, MTHFD1L, MTHFD2, MTRR, MTUS2, MUC12, MUC16, MUC2, MUC4, MUC5AC, MUC5B, MUC6, MXRA5, MYBPC1,
MYD88, MYF5, MYH1, MYH4, MYH6, MYH8, MYLIP, MYLK, MYO18B, MYO5C, MYT1L, MZF1, NAA15, NACAD, NAIP, NALCN, NALF1, NANOGP1, NBN, NBPF10, NBPF14, NBPF20, NBPF9, NCAPH, NCF2,
NCKIPSD, NEB, NECAP1, NEMP1, NEU2, NFATC4, NHERF4, NID2, NIN, NIPAL4, NKIRAS2, NLRC5, NLRP4, NNT, NOP16, NOTCH2NLA, NOVA1, NPAS3, NPAS4, NRP2, NRXN1, NSMAF, NTF3, NTNG1, NTRK3,
NTSR1, NUAK1, NUDT18, NUFIP1, NUTM2F, NXPE4, NXPH2, OAS2, OBSCN, OBSL1, OC90, OCA2, ODAD2, OFCC1, OR10G4, OR10H1, OR10J1, OR10K2, OR10S1, OR13C2, OR14C36, OR1L8, OR2D3, OR2L13, OR2M2,
OR2T3, OR2T4, OR2W3, OR3A3, OR4C13, OR4F15, OR4K13, OR4K17, OR4L1, OR4M2, OR4Q3, OR52E2, OR52K1, OR5AU1, OR5D14, OR6C76, OR8B4, OSBPL11, OSBPL3, OSBPL8, OSR1, OTOL1, OTOP1, OTUD6B, OVCH1,
OXCT1, OXR1, P2RY1, P3H1, P3H2, P4HA2, PADI2, PAFAH1B2, PAK3, PAK5, PALLD, PAPLN, PAPPA, PARM1, PARP11, PASK, PAXBP1, PCDH10, PCDH11X, PCDH15, PCDH18, PCDHA1, PCDHA2, PCDHA6, PCDHAC1,
PCDHB14, PCDHB15, PCDHB16, PCDHB4, PCDHB6, PCDHB7, PCDHB8, PCDHG@, PCDHGA2, PCDHGA3, PCDHGA4, PCDHGA9, PCDHGB3, PCGF5, PCK1, PCLO, PCM1, PCSK5, PCYT2, PDE1A, PDE3A, PDE4B, PDE4DIP, PDGFA, PDGFRA,
PDIA3, PDK1, PDP1, PDX1, PDZD7, PEG10, PEX11A, PFKP, PGC, PGM1, PHB1, PHF19, PHF21A, PHF21B, PHGDH, PHLDB1, PIEZO2, PIGN, PIGS, PIP4K2A, PKD1L1, PKHD1, PKHD1L1, PKP2, PLA2G4A,
PLAGL2, PLCB1, PLCE1, PLCXD3, PLD1, PLEKHG3, PLEKHG4B, PLEKHG6, PLSCR5, PLXNA4, PMS2, PNKD, PNRC1, POFUT4, POGLUT2, POLR1B, POLR2M, POP1, PORCN, POSTN, POTEA, POTEF, POU1F1, POU4F3, PPARA,
PPARD, PPARGC1B, PPEF2, PPFIA1, PPFIA2, PPIG, PPP1R16A, PPP2R2B, PPP2R3A, PPP2R3C, PPP3CA, PRAMEF1, PRB3, PREX2, PRH2, PRKAA2, PRKACB, PRKD1, PRODH2, PROS1, PRPF6, PRPS1, PRRC2B, PRRX2, PRSS1,
PRUNE2, PSD3, PSG8, PSIP1, PSMA2, PSMD14, PTGER3, PTGS1, PTGS2, PTPN4, PTPRB, PTPRD, PTPRT, PTPRZ1, PUDP, PUM2, PXDNL, PZP, QTMAN, R3HDM2, RABL6, RALYL, RAN, RANBP2, RAP2C,
RAPGEF2, RARS2, RASA4, RASGRP4, RASSF9, RBM20, RC3H2, RCBTB1, RDH8, RDM1, RET, RFTN2, RGPD3, RGS11, RGS12, RGS22, RGS4, RHOT1, RHOU, RIC1, RIC8A, RIMKLB, RIOK3, RND1, RNF152,
RNF169, RNF40, ROBO4, ROR2, RP1L1, RPAP3, RPS6KB1, RRBP1, RUBCNL, RUSC1, RXFP1, RXRG, RXYLT1, RYR1, RYR2, RYR3, SAFB2, SAMD7, SAMD9L, SANBR, SASH1, SCLT1, SCN5A, SCN8A, SCN9A,
SCUBE1, SDHA, SEC16B, SEMA3E, SEPTIN1, SEPTIN11, SEPTIN5, SERINC3, SERINC4, SERPINA3, SERPINA9, SERPINB13, SERPINE1, SETBP1, SETX, SEZ6L, SGCD, SGIP1, SH2D4A, SH3PXD2A, SHC3, SHE, SHROOM4, SI, SIGLEC1,
SIGLEC5, SIPA1L1, SIPA1L2, SIRPA, SIRPB1, SIRPG, SIX5, SKIC3, SLC12A8, SLC12A9, SLC17A5, SLC17A6, SLC24A4, SLC25A28, SLC28A1, SLC2A10, SLC2A13, SLC2A2, SLC32A1, SLC36A1, SLC38A6, SLC43A2, SLC45A4, SLC5A11, SLC5A4,
SLC5A6, SLC61A1, SLC6A17, SLC7A14, SLC8A1, SLC9A9, SLC9B1, SLCO1B1, SLCO1B3, SLCO1C1, SLCO2A1, SLCO4C1, SLCO6A1, SLFN12L, SLIT2, SLIT3, SLITRK1, SLITRK5, SLX4, SMARCA4, SMOC1, SNAP25, SNCAIP, SNRNP200, SNRNP48,
SNRPN, SNTG1, SNX10, SORBS3, SORCS3, SOWAHA, SP140, SP2, SPAG16, SPAG17, SPAM1, SPART, SPATA16, SPATA18, SPATA2, SPATA8, SPCS3, SPHKAP, SPIDR, SPINK5, SPP1, SPRR2B, SPRR2F, SPTA1, SRP54,
ST6GAL2, STAG3, STAMBP, STING1, STK11, STK25, STK32B, STK36, STON1, STON1-GTF2A1L, STT3B, STX18, STXBP5L, SULF2, SUPT16H, SUPV3L1, SV2B, SVEP1, SYF2, SYMPK, SYN2, SYNJ1, SYNPO, TACR1, TAF1A,
TAF3, TAF4B, TAF5L, TAGLN3, TANC2, TARBP1, TAS2R43, TBC1D9, TBX20, TBX21, TCAF1, TCF21, TCL1B, TEKT5, TENM4, TEX13A, TEX15, TGM3, THBS3, TIAM1, TIMM22, TLR4, TM9SF4, TMC5, TMCO5A,
TMEM176B, TMEM26, TMEM270, TMEM71, TMEM74, TMEM95, TNFRSF19, TNNT1, TOP2B, TOX2, TP53, TPP2, TPTE2, TRAF6, TRIM50, TRIM64C, TRIOBP, TRPA1, TRPC4, TRPC6, TRPM8, TRPS1, TRRAP, TRUB1, TSC22D1,
TSHZ2, TSNARE1, TTC28, TTC29, TTC6, TTC7B, TTF2, TTLL4, TTLL6, TTN, UBASH3B, UBQLN1, UBR1, UBR4, UGT1A1, UGT1A10, UGT1A3, UGT1A4, UGT1A5, UGT1A6, UGT1A7, UGT1A8, UGT1A9, UGT2A1, UGT3A2,
ULK1, UNC45A, UNC5A, UNC5C, UNC79, UNC80, UPP2, UROC1, USH2A, USHBP1, USO1, USP14, USP28, USP30, USP32, USP34, USP35, USP53, USP6, VAT1L, VAX2, VIPAS39, VIT, VMA22, VPS13C,
VPS33A, VWA3B, VWCE, WDR1, WDR4, WDR93, WFIKKN2, WIPF1, WNT3, WNT3A, WWC3, XCR1, XIRP2, YBX3, YTHDC2, ZBTB2, ZBTB32, ZBTB35, ZBTB7C, ZDHHC11B, ZEB2, ZFHX3, ZFHX4, ZFP42, ZFP64,
ZFPM2, ZFYVE21, ZHX2, ZIM2, ZKSCAN7, ZMAT4, ZMYND8, ZNF106, ZNF142, ZNF208, ZNF234, ZNF254, ZNF326, ZNF334, ZNF37A, ZNF396, ZNF418, ZNF432, ZNF449, ZNF454, ZNF487, ZNF491, ZNF516, ZNF518B, ZNF536,
ZNF582, ZNF592, ZNF594, ZNF606, ZNF618, ZNF670, ZNF704, ZNF724, ZNF729, ZNF732, ZNF805, ZNFX1, ZNG1F, ZP2, ZRANB3

Gene set: NCI-H23
